5-formyltetrahydrofolate cyclo-ligase activity
Saccharomyces cerevisiae S288C, Gene Ontology annotations

Catalysis of the reaction: 5-formyltetrahydrofolate + ATP = 5,10-methenyltetrahydrofolate + ADP + H+ + phosphate.

Identifier: GO:0030272
Parent terms: is a cyclo-ligase activity
Aspect: molecular function
Evidence codes: IBA biological aspect of ancestor; IDA direct assay; IEA electronic annotation; RCA reviewed computational analysis

Genes annotated directly (1):
- FAU1 (5-formyltetrahydrofolate cyclo-ligase): enables, IDA PMID:11923304; IEA; IBA; RCA (part of tetrahydrofolate interconversion; occurs in cytosol; has input ATP(4-); has input (6S)-5-formyltetrahydrofolic acid; has output chemical entity)
